Organism: Rattus norvegicus
Source: Alliance of Genome Resources disease annotations
Evidence codes: IEA electronic annotation

Associated genes (1):
- Sox11 (SRY-box transcription factor 11): implicated via orthology, IEA based on SOX11 (Hsa)

Disease: Coffin-Siris syndrome 9
An Coffin-Siris syndrome characterized by mild intellectual disability, dysmorphic facial features, hypertrichosis, microcephaly, growth deficiency, and hypoplastic fifth toenails that has material basis in an autosomal dominant mutation of the SOX11 gene on chromosome 2p25.2.
Identifier: DOID:0070057
Synonyms: autosomal dominant mental retardation 27; autosomal dominant non-syndromic intellectual disability 27; CSS9; IDDMOH; intellectual developmental disorder with microcephaly and with or without ocular malformations or hypogonadotropic hypogonadism; INTELLECTUAL DISABILITY, AUTOSOMAL DOMINANT 27
Parent terms: is a autosomal dominant intellectual developmental disorder; is a Coffin-Siris syndrome
